# MZF1

Organism: Homo sapiens
Source: Harmonizome dataset JASPAR Predicted Human Transcription Factor Targets 2025
Set type: transcription factor
Association: target gene-transcription factor associations predicted using known transcription factor binding site motifs
Measurement: association by computational motif search

myeloid zinc finger 1.  (NCBI Entrez Gene Database, 7593)

Genes (2500):
GNG7, H4C15, PRSS33, LILRA6, ZNF846, ZNF200, GTPBP6, PRR20E, CT45A8, CD209, IFITM10, FAM25G, SLC25A23, FARP2, TFDP1, ZBED1, DHRSX, DSC3, NPIPA8, CTAG1B, TTYH1, ZFP37, PDZD2, PNPLA3, VPS37B,
GJD3, TAC4, CPNE1, PEAK3, FXYD6-FXYD2, NSD3, H3C7, TVP23C-CDRT4, RAB30, CACNA2D3, ZNF337, GPR173, RNF212, MTCH1, CT45A10, CT45A7, PTBP1, TMEM161A, IZUMO1, ARMC10, DMAP1, TULP1, AP2S1, LGALS3, HR,
LILRB5, FGF13, UNC5CL, ADCY4, ERLN, DNAAF3, NUTM2F, NAT8, BEX2, CTAG2, TDRP, SEMA6B, CRYZ, ENTHD1, EIF4E1B, SNCB, BCL11B, NANOS2, ZNF83, SLC6A16, RCAN1, ALKAL2, SNX32, TSPY10, SLC39A13-AS1,
PCP2, ALKBH6, DEFB119, SLC48A1, KLF10, ARTN, TRPV3, MCAM, LY6G6F, KCNH8, ANKK1, GJA4, LRIG3, EDF1, EGFL8, TMEM114, ARHGAP30, ADGRB1, GAD2, ASMT, ARPC5, NRAS, RIPPLY1, CSNK1D, ZW10,
SLC38A8, SLC9A1, UNC13D, PLA2G6, NFRKB, SLC22A7, TRIM6-TRIM34, PLCXD1, SMIM38, SHD, SLC35B2, DAXX, TNNI3, ANKRD33B, APOL4, EGFLAM, PRSS22, FXYD5, TYW3, XKR7, HDAC9, MED16, OXTR, ADAMTS4, MAPK13,
FLOT2, GLS2, CYP1A2, CXXC1, CIMIP4, RRAD, CYP2A13, BCL2L12, B4GALT2, NUP62, ZDHHC11B, ACVRL1, SH2B3, FGF14, UCKL1, BUB1B, ISX, SECTM1, HOXC10, NIBAN1, F13A1, RAB3B, NDRG1, KCTD10, UBE3B,
XPNPEP2, CYB5A, SLC51A, ZDHHC19, ZBTB26, NLRP2B, IL4I1, ST20-MTHFS, CNRIP1, HNRNPF, PRDM8, GIT1, HOXA9, CXCR3, SERF2, GRM2, TOR1A, HCST, EXOC3L2, CCL11, TNS3, HIBADH, TFE3, LRFN1, CYB5R3,
TNNT1, MATN1, CFAP73, PDZK1, MPG, CNKSR3, KCTD11, CDH17, RGL3, MIS12, SPNS1, LONP1, ADCY6, TEDC1, THBS4, ARHGAP9, PITPNA, CDKN2D, DNPEP, DEFB4A, C1D, ANXA8L1, DDX18, ZBTB9, CST3,
EEF1AKMT2, CEACAM5, IGFBP6, KLK15, DCP1A, PDE4C, WFDC5, MOGAT3, FYN, HDHD3, CALCOCO1, B3GNT9, HOXA10, HOXA10-HOXA9, UXS1, PLA2G2E, DAGLA, PPP2R1A, LGALS7B, CYP27C1, GPR84, GAMT, TNFRSF1A, HRC, TCN2,
PES1, KHDC4, KRT79, FIZ1, TPPP3, PLK5, MOGAT1, SYT2, PRPH2, AK8, ZNF71, FHOD1, CEACAM4, PRR23D2, ATP10A, HSPG2, PRKCE, HSD17B4, MPZ, HSD17B10, IL9R, SMIM22, SEPTIN12, PNMA5, FBL,
PPY, DDIAS, DOCK6, ZNF462, ICAM5, NUP54, SLC23A1, DYNLL2, ZNF507, TBX20, LPCAT4, GATAD2A, TAC3, ASDURF, STX1B, CTRB2, MTMR12, TAS1R2, HNF1A, ZDHHC11, THOC6, ZPBP2, ZBTB47, POLD2, RNF14,
CADM3, GFRA2, PLCH1, CYP4F11, HAO2, CHTOP, CELSR3, NOL6, TMEM74, LRATD2, PIKFYVE, AQP2, SMG5, TMEM79, PHLPP1, TMEM238L, CHD4, FSD1L, MAP4K2, SPEGNB, RAB3D, TMBIM1, RNASEH2A, TNXB, ZNF598,
NPW, HMG20A, SERP2, CYP4F12, BPIFB6, EML2, SUMO1, GPX2, ZIM3, ZNF343, ZNF45, MMP14, PLEKHA4, COLEC12, SLC6A4, ENTPD2, CDH4, MED24, HID1, TXK, RBMY1D, MVP, ACADVL, SHCBP1L, ZNF630,
HYDIN, SP6, PRPF39, CFAP68, GPR153, NEDD1, GFI1B, PGBD4, FHIT, TMEM231, FBXL13, SLC30A8, VANGL2, CDC42EP5, FAM110A, PROP1, EPS8L3, RGL2, NTF4, RING1, LGALS9C, EIF2B5, UBL4A, NEK8, LLGL1,
ANKRD36C, SYCP2, TPSG1, ING4, OSGIN1, DLGAP3, TMEM273, ZNF24, STARD3, PLA2G2F, RNF7, IGFBPL1, FBN1, SPANXD, FAM186B, CLDN9, IBTK, ZNF274, MPO, NHLRC1, TAF11L7, MUCL1, NBAS, MMACHC, TRERF1,
TBCD, MTX3, HRNR, SCYL1, SPIB, SFXN2, IGSF8, UBL7, PPL, MADD, CABP5, KIF1A, OR2T2, POLR1A, LRRN2, IL18BP, CEP131, LGI3, SFTPC, ANKS1B, SEC14L2, MATN2, FASN, SPATA25, E2F7,
CLSTN1, CDK2, MEGF11, TXN2, FBXO17, FAM240B, OSBPL5, AGBL4, ELAVL4, LRP5, STAT3, TRIB1, FAM9C, CDX1, OSBPL2, TCEAL6, APBA3, DOCK11, MBD4, A4GALT, PLXNB3, DDX6, SPAM1, TMEM177, GFOD2,
NKX2-6, SLC6A7, CX3CR1, RBM15, SLC39A4, KCTD19, LRRC36, RAB41, MORF4L1, SMPD3, KCNA2, TCF7L2, FAM168A, OR2T7, RAB11FIP5, TUBA4B, DNAH2, P3H1, SRCIN1, CLDN7, TAOK3, GAK, WNT10A, UNKL, SCO2,
IL20RA, CEACAM7, RAB6B, NKD1, HDAC7, PPIE, DUOX2, DUOXA2, GRIPAP1, ZKSCAN2, SPDYE8, MYBPHL, HYOU1, MYBPC2, OIP5, PHRF1, DDTL, APOL2, SHFL, LRRC24, LY6H, MTFR1L, CLIC3, SNAP91, OPRD1,
PTPRK, S100A4, S100A3, AP4M1, MYOG, ITM2C, ARF3, GRK1, TMSB15C, PHF23, TANC2, CREB1, BGLAP, EVI5L, GRIN2D, KDELR1, FCER2, MBL2, CHRNB4, RABEP2, PYCR1, GSTT2, FCAMR, KCNS1, ELMO1,
PAX8, RIMS3, KDR, FNDC8, DESI2, FAM9A, DLX3, SMIM44, NEFH, TMEM255A, FNBP1, PTPRN2, STARD6, ABLIM2, TBC1D1, NLRP3, CDC25C, ITGA5, KRT15, EZH1, CAMK2A, TCEA3, EMX1, RBM12, LILRA5,
MYD88, OLFM1, SPRED3, PPP1R1B, LRRFIP1, NOVA2, NBPF10, SLC17A7, RHOXF2, BATF2, HECA, KLHL20, EFHD1, COL11A2, NDUFV1, TRIM46, RMI1, PKD2L1, GATA1, ZNF79, MRPL30, TLE6, KLHL38, PLEKHM3, CYRIA,
TMEM260, CCDC12, MACROH2A2, PLS3, FSTL1, EIF4EBP1, DNAI2, GOLGA6L6, GOLGA6L1, GOLGA6L24, GOLGA6L26, FLII, ARPC2, PPIAL4E, CRELD2, TSPAN2, CREB3L4, SERPINA4, SERPINA5, TRABD2A, SCN2B, AGBL1, RAB39B, BEST1, SH2D3C,
DDB1, LDB3, MYMK, SLC2A11, OPTC, LRCOL1, NDUFAB1, SRSF9, NBR1, KANTR, UNC5D, TUT7, ZNF648, ZNF780A, SSR3, LSM4, ZNF285, UBXN10, STK25, ELFN2, SPATA31A1, SPATA31A7, SPATA31A5, CYP27B1, EHD3,
CAPN14, TSKS, PROZ, GBP6, GSTM1, GSTM5, SLC43A2, TOX4, OMA1, KRR1, TMEM235, ANKRD52, RALB, GLOD4, MRM3, DDX54, TP53, DIS3L2, POLR1B, EVPLL, OR3A3, WTIP, RAPGEFL1, YIPF3, LHX9,
MMD2, DUOX1, RNF222, RSPO1, CDRT15L2, TIMM8A, HABP2, PABPN1L, CEP83, TRIP10, SART3, ANKRD13A, PLA2G2A, HLA-DQB2, HHATL, NELL1, FTL, CGB7, NAGA, GKN1, HEPACAM, FECH, NMNAT2, ACD, TOP3A,
KLHL35, PATE1, SUMO2, ZFPM1, ARHGAP1, PIP5K1B, RASA4, RASA4B, TMOD4, MAP3K12, STAM2, VASH1, TRAPPC8, CHCT1, DNAJC18, VTCN1, ZNF442, TMPRSS4, HVCN1, NLRP8, DPYSL4, SOS1, ATP13A2, SPEM1, CCN3,
TRIM67, CFC1B, UBD, IL2RG, KLC1, APBA1, RFPL3, PTGIR, KCNK10, SLC24A1, INTS14, RASL10A, SGPP2, INHBC, PRAMEF1, USP35, ADD2, PLCB4, COMT, ATP6V0D1, SERINC3, BCR, DAAM2-AS1, RAB29, SPIN2A,
CIZ1, TAMALIN, CHST14, CNTFR, CCDC187, TRIP6, PEX11G, MBD1, DERL2, PPP1CC, FAM110C, CD86, COL9A3, PPP1R16B, LRRC8E, CCDC163, TRIM39, RUSC2, SLC35F1, SHANK1, SYCE1, NT5DC3, CSNK2A3, KCTD21, TNFRSF14,
GPD1, NDUFA11, CPM, SNRPD2, SIGLEC7, NTN5, TMEM205, SLF2, TNFRSF18, ELL3, KCNS2, ANKRD36B, PSMB11, GTF2F1, FNDC5, FAM89B, SPESP1-NOX5, SEC14L3, COL6A2, OTULINL, ACKR5, EIF4H, GPR132, SLC22A24, C1RL,
SWI5, TAPBP, EEF2, KIAA0753, TXNDC17, PLEC, UXT, SMIM3, TRIM44, ELOB, RNF121, FGR, DAPK3, FXYD4, NAB2, CCDC86, WASHC4, SIRPA, POU3F4, MTNR1B, FRS3, TOMM6, RALGDS, KLK1, CSH2,
CSH1, HSFX1, LITAF, PGLYRP4, GAPDH, ANKRD34B, SMU1, KAZALD1, HACD2, SUN1, TDRD10, KLHL22, ARCN1, MFAP3L, MCF2, MIEN1, EMC7, BNIP5, BPHL, ZMYND15, LHX2, CHTF18, PDZK1IP1, H3C13, ATRX,
MST1R, CDPF1, ADGRA2, LCAT, OR4D11, GNL1, SHISAL1, PSMA7, GPR20, MYEOV, TTC9, PRAF2, ORMDL3, NUMBL, SFXN1, RORA, TBC1D28, ZBTB38, OXLD1, CCDC137, ASXL1, GDF6, GPR50, GTSE1, PPME1,
RHBDF2, LOXL3, RCOR2, NPY4R2, ILRUN, CHRD, NR2C2, TMEM132D, LIMS2, CSTB, TMEM40, TNF, POTEF, FOXC2, SERINC2, SIRT6, ANKRD24, AADAC, FASTK, SNTN, SMIM10L2B, RHBDL3, APOC1, WFDC6, SMOX,
GDF15, HOMER3, UBE2B, ORAI2, PXMP2, VPS13C, EGFL7, PREX1, PBXIP1, ANKRD40CL, BPI, MCUR1, PUM2, ZNF132, HOXA3, GRAMD2A, AQP7, NRP2, ALDH1A3, ATOSB, GGCX, TSNAXIP1, ABCA1, VSIG2, HNF4G,
PLPPR2, MLXIPL, MARCHF9, ISOC2, DUSP10, LGALS13, COMP, DPCD, PLA2G3, UPF2, IRF9, TH, MNT, SRMS, BNC2, BNIP2, ELAPOR2, CD2BP2, TMEM175, NAALADL1, RCAN2, PCOLCE, PPP1R13L, MMP28, TYK2,
TINAGL1, RTN4RL2, GPR12, GGT5, SPPL2A, SYT15, IRF3, GEMIN7, FAM47E-STBD1, FAM219A, ZFP36, NDUFA2, ATP4A, NOTCH4, ERC2, MFSD12, CCL27, SPACA9, GGTLC1, NIPSNAP1, SAPCD1, KRT13, CHST6, LOC102724428, NPAS4,
SLCO3A1, HSCB, CHEK2, BCAT1, ARHGEF35, VDAC3, CPB1, NCBP2L, SLCO6A1, RNASEK, FANCD2OS, TBC1D5, MRPL11, PIK3AP1, LPAR3, SMIM40, DCSTAMP, PRRT2, ZNF77, ALPP, GPRIN2, REM2, MAGEA10, SSH1, NUTM2D,
SLC4A10, OC90, CERS6, PHGR1, FXYD7, HAUS5, SYNPO2L, CAB39L, TSEN34, RPUSD1, SEMA3B, CERS2, BAZ2A, TTC4, TSPAN18, BCL3, GALE, QRICH2, DR1, EMCN, CDKN1B, LMNB2, TMEM196, WIPI1, VDAC1,
TMEM91, ZDHHC14, CD55, ACTRT3, NLRC3, EFR3A, GYS1, TMIE, MELTF, LAPTM4A, RAD21L1, ECT2, SNX17, EIF2B4, COPS3, CYCS, TES, PPP2R5B, SRSF1, TAF11L12, TMEM265, IFI30, CRHBP, STX1A, CCDC71,
TENM1, TRIM28, ZKSCAN4, ETHE1, RALY, AMBN, VAX1, ATP6V1E2, ILDR1, PVALB, ATG2A, DOK7, SYT14, CRYGN, DIPK1C, DDX39A, PGLYRP2, SIK3, GARIN3, FZD7, DCTN3, ACVR1C, ULBP3, NSMCE1, TEKTIP1,
CFAP45, CETP, SSC5D, SLC37A4, POU2AF1, FDXR, TMEM14B, NPHP4, ZNF112, PPP3CA, TLN2, SETDB2, GBX1, ZHX2, SPMIP1, IL27RA, FGD6, PGM2L1, DNAH3, FES, ARMC12, CRHR2, GPC2, RFX7, SETD1A,
WNT10B, VCY, CST1, ROBO4, ZNF804B, SORCS2, TRIM29, CANT1, CADPS2, GALNT18, RIT2, AURKAIP1, EVC2, SFTPA2, TLR9, SCN4B, TMEM87B, ZNF875, PER3, LGR6, RETREG3, BNIPL, PLIN4, TRIO, CLINT1,
UPK1A, GDF2, ALKBH4, LRWD1, CFAP157, WNT3A, IRX3, MRPS25, DCTPP1, WDR25, IPO13, RASGEF1C, UTP6, CRLF1, CORO7-PAM16, DENND1A, SYT5, ZNF300, RAB15, POLR1D, CT45A5, QTMAN, DMRTA1, INS-IGF2, INS,
FOXP4, N4BP2, PPAN-P2RY11, AGPAT4, TFR2, RBBP5, PAN3, SRGAP2, ARL3, KRTAP12-3, RAD51D, LYPD2, COL22A1, SPSB3, FUT7, SCYGR5, TTLL10, CACNA2D1, DPY30, GABRB3, GGN, CFAP97, ETV3, LSM10, GOLGA6L22,
SPMIP5, H2AC4, ZC3HC1, GSK3A, PDCD1, PIGS, DUSP29, HOOK3, SH3D19, TEX15, MYZAP, SRPX, PTX4, GPATCH2, KRTAP9-9, CD244, ZMYM3, DPM3, PDIA2, WDR12, NBEAL1, MYO18A, GRB7, ZFYVE26, R3HCC1L,
COQ3, BCAP29, ADORA1, LHB, SEC63, SCGB2A1, SCARF2, DENND2D, CDK5RAP2, ALG12, ERMP1, PANX3, PDE4D, PTP4A2, SEL1L, GPSM1, LINGO2, TLN1, KRTAP5-7, SACK1A, CAV3, HEMK1, ACSBG1, GRM6, UNC93B1,
STK4, CLDN23, ZNF385C, TPPP2, PLXDC1, PROSER1, DHRS7C, KRTAP10-4, MGP, RBM14-RBM4, MAGEH1, PRR5L, TXLNG, ENO3, PRPF38B, PSKH2, RNF6, TMEM167A, ZFP57, STRADA, TYRP1, OR2T5, RANGRF, DEFB108B, HSPA12B,
CHRNA3, MIOX, ZNG1C, OR13C2, GLIS1, SIGLEC1, BCAT2, FANCL, TMEM53, FGF6, APBB3, SLC35A4, SF3B1, APH1A, GNB3, MAP1LC3A, SLC6A20, LTBP3, TRIM61, XAGE1A, ACACB, RITA1, ZYX, TAF1B, CHST10,
VWA5B2, SMIM46, CHADL, BRINP3, PDXDC1, TELO2, SEMA5B, ATP6V0A1, YARS1, TLL1, KRTAP9-3, ZNF786, TTC28, CEMP1, CFP, TLCD2, OR2G3, SLC16A11, ZNF679, KNOP1, CNOT6, GOT1L1, SLC36A2, NLGN2, SACM1L,
POLR1F, CFAP57, BZW2, MMP9, LRRC15, CHST11, CCDC8, MBD3L4, SCX, SAMD8, LHFPL2, MYO1G, SARM1, CACNA1H, RNF133, GPM6A, TEX10, ALOX12, CYP2A7, POC1B-GALNT4, RBM19, CDK18, FOXO3B, BSPH1, TEP1,
EYA3, PLOD2, DAB2IP, PSMD6, KCNK18, FAM53C, BEX5, MMP23B, ITIH3, CCL2, EPHA10, CYTL1, DDAH2, INSL5, TMEM200B, EFNA2, MECOM, NUDT4, BRCA1, HAPLN2, SPCS3, IQCF1, UBE2L6, BARHL2, MYL10,
MAGEA9, POLL, FMNL3, KLHL25, AUNIP, PLA2G2C, PDLIM2, RIN1, STX5, ZNF263, SIGLEC8, PNKD, PFN4, SLC25A52, TMSB15B, OR5F1, ZNF880, UBE2V1, QRICH1, DEFB104B, TRAPPC1, CNTROB, ENOX2, MAGEA2B, SELENOV,
HUS1, MUC22, KLF18, DUSP12, OR12D1, NFAM1, PYDC1, SFMBT2, TMUB2, BCL2L10, NCOA6, CSTF2, ZNF212, PARD3, CASTOR2, MTFR2, CHUK, PLPP7, RAVER1, ZNF410, CA7, CAPN12, SEBOX, TLCD5, IGFLR1,
DYSF, NFKBIZ, ERMN, ANKRD49, CHURC1, ETV3L, LLPH, PROX1, MAB21L4, TMOD3, NMT2, TSR3, GNPTG, SCAMP3, KCNN2, ZNF471, RAB1A, KRTAP5-11, HAL, OR5B21, GORAB, MUC2, GPR162, ARHGAP40, MYOM3,
TGM2, ATP6V1C1, CBLL1, ALDH1L1, LMTK3, P2RY6, CTTNBP2NL, SPATA31A6, ZNF229, DDAH1, TXNL4A, RASAL3, MKNK1, MOB3C, PRR19, NHSL3, TRPV2, ACOX1, TEN1, IRF2, SMIM15, TUBB8B, TRIM26, SH2B1, STRN3,
GLP1R, ZC3H11B, MAMDC4, SLFN5, NPRL2, KCNE1, COL14A1, NSMCE2, WASHC5, EEF1E1, RBM28, TMEM119, DAD1, KCNT2, DCANP1, SPOCK2, GHRL, MRGPRE, DNMT1, S1PR2, CTXND1, LRRC59, CFAP100, POLR2L, TSPAN11,
TRIM71, THRA, PEMT, SEPHS2, NFKBID, FLCN, PPP1R10, DQX1, SEZ6L2, STON1-GTF2A1L, OSBPL7, CTNND1, BTBD18, CTDSPL, CAMKV, USH1C, KCNN4, POGK, CUZD1, DCDC2B, PARD6B, RBM10, TSTD1, TBC1D22B, SSTR3,
PATZ1, NAA30, LRRC10, DHX37, RFX4, CCL1, MKLN1, PIK3R6, SERPINA10, GAS2, PEA15, CD99, MEF2D, CSHL1, FOXRED1, PSMD9, RPL34, PGLYRP3, CHPF, CLPB, BMP3, LHX6, PGAP1, PLXNA4, MICAL2,
LARGE2, ARHGDIG, SPINT4, TMEM121, TIRAP, HRURF, TP53RK, PSMA2, C3, KLHL30, RAN, SPACA3, CCM2L, PRDM4, CDHR4, SPDYE2B, SPDYE1, SPDYE2, MYCL, ARSL, ZNF277, DOCK4, ZNF768, OPRK1, CTSF,
SMAD3, PECAM1, RBMY1F, RBMY1E, PYGM, HAX1, POMGNT2, TMEM117, HOXC5, COPS2, OR4C5, XNDC1N, FSCN3, WDR36, RPS23, CBX3, CCL13, ARF1, ENSA, OR10G9, LOXHD1, RAP1GAP, IGF2BP1, GTF2H5, KRT4,
SERAC1, TMA7B, SNX20, MMS19, OLA1, ZSCAN10, KRTAP10-10, CITED1, ADAMTSL2, CBL, GYPC, GJD2, CMKLR1, RNF141, MDH1B, FASTKD2, MAML2, BMP2K, OR2A1, GRHL2, CELF4, ANKRD18B, CDK5, TKFC, UBR5,
PTPMT1, CPNE6, TRPM1, AANAT, VWA5A, L3MBTL3, CCN5, SUPT7L, DEPDC1B, EPPK1, SCRT1, AKAP11, CD302, TEKT5, WASF1, CDC40, TLK1, ZC3H7A, PPP1R8, MGMT, OCA2, NTMT1, ZNF184, GNGT2, MAGEA1,
AEN, WNK1, ZNF80, LAPTM5, CTDSPL2, RGPD6, TNNT2, OR51B6, MLLT11, PBDC1, SPHK1, KRTAP5-2, EGR4, CRABP1, HSF1, BOP1, SORCS3, EFNA1, CDH5, ZDHHC3, ADAMTSL1, FAT2, ALS2, PEAK1, SLC25A16,
B3GNT3, SYT13, KATNAL2, DRC5, CHRNA10, MYO15A, MRC2, RC3H2, OR13C5, PLXNA1, OLFM4, ADCY1, SCGN, KRT3, CTDSP2, BOC, IL12A, PLIN3, PRCC, ZFAT, SPIN2B, KIF5A, MVB12A, BST2, SYSRN,
XYLT1, SLC14A1, LRRC71, ZC3H13, TCF19, CCHCR1, TMEM268, TFAP2D, LRG1, CTPS1, CPAP, TMPPE, GLB1, SIGLEC16, ABO, OR52I2, CCL26, KCNJ14, ZNF543, CHRNA5, AGBL5, ABHD11, TBKBP1, CACNA1S, RPS19BP1,
LCNL1, RETNLB, RGS16, SYCP1, POLR3D, SALL2, KLHL18, EFR3B, ZEB1, SBNO2, ITSN1, CATSPER3, JAK3, RHOXF1, GPR108, ING3, SH2D3A, GOLGA8R, GOLGA8O, KIF25, RHOBTB3, UGT3A2, ZNF883, PRSS23, SEPTIN2,
TTF1, GUCA1ANB-GUCA1A, SERTAD3, FAM111A, SCGB1D1, ERI3, U2AF1L4, RTP2, AKR1B15, SH3BGRL, PPP1R36, ILF2, DCUN1D3, ERI2, SYNC, TNFAIP1, COIL, FERMT2, ABCG4, SSU72L6, LEAP2, ZNF281, FBXW10, POP7, SLITRK4,
TFRC, MFAP4, PSMB9, PSMB8, SMIM39, OR5M3, LIF, DCT, CARD11, SDHB, SMYD3, MED11, CDC42EP1, SORBS2, SLC24A4, CPSF2, PALM3, GPBP1, RNASEH2C, MRPS24, KDM6A, OR8J1, CCDC88A, GMFG, TRIR,
SRSF6, UBE2H, ZFP62, TSPAN6, CEACAM1, ARHGEF7, SPTB, HFE, HOPX, RPL22L1, MARCHF2, PMEPA1, FAM217B, DUOXA1, ZNF524, AP5S1, MAGEA4, LILRA4, MPST, TIE1, NCOR2, BAZ2B, PCDHGA5, CAPN2, SCN9A,
TMC8, FMC1-LUC7L2, SLC35D1, PTBP3, SGMS1, RNASEH1, SRPK3, ZMAT3, CPT1B, TOX3, PRAMEF2, SRL, GTF2IRD2B, MTCL3, GALP, FOSB, CD80, FGF3, MYOF, LGI1, DLGAP2, BCAS1, ASGR1, TBX6, DCAF13,
WFDC10B, PROS1, ARL13B, DCBLD2, AK5, CLEC14A, GSTO2, CRYAB, ATF6B, SPDYE4, STMN1, GGTA1, SEC16B, TEAD2, ELP5, CYP11B2, ZNF333, CD164, ERFE, EPHA2, SMIM1, CRYZL1, GPX7, PCSK4, ALOXE3,
PDGFD, SSH3, ST3GAL1, KRT77, APBB1IP, SLC25A41, GJA3, CCDC61, OR5BS1, ST8SIA6, CD7, ZNF180, EDDM3A, TCEAL5, POLDIP2, COL11A1, NLRC5, CLEC18A, ELAVL2, STX2, TMEM14C, EFTUD2, UPF3B, ZNF345, PGAP3,
SLAIN1, FCN2, TMEM269, RHOD, BTBD16, E2F4, TSPAN8, CD48, KRTAP5-1, FRMPD3, ZNF608, GALNT11, HNRNPA1, CBX5, DTNB, SKOR1, PRB3, AHCY, INPPL1, HDAC8, RELN, STX8, CFAP52, HHIPL1, SIGLEC11,
SP140L, CIMAP1D, HNRNPH2, CFAP20, SP9, KPLCE, CYB5R1, ERRFI1, COL5A3, NOCT, EIPR1, RASSF4, MIF4GD, ALDH1L2, AVPI1, PSMG4, TMEM63A, SLC19A1, HMSD, TMEM190, RFFL, SPATA31C1, ARMCX2, CENPU, RET,
LYPD1, HRH3, TAGLN, TPCN2, HGFAC, PNMA6F, VWA7, VWF, TEKT4, KRT16, CIRBP, PIANP, ELF3, CYB5D2, IMPDH2, TMT1B, NCKAP5L, RARRES2, LY6G5C, GMNN, ZNF625, TCEANC2, DEFB118, FZR1, CD37,
UFM1, GPRIN1, PRR23E, ZNF841, TBK1, ZNF432, NMS, PIK3R3, ZNF761, TDRD3, CNFN, FRMD4B, CUL7, PRSS55, GOLT1B, SP100, TRPV1, LRRC4B, ENO4, TBC1D2, LY6E, PRKACG, TNFSF15, TBCB, PTPRN,
RHEBL1, PRIMA1, PDE7A, WDR47, DNAJC16, MECR, SRRT, POLR2E, AQP6, WIPF3, HNRNPC, CIMIP1, TMEM95, KIAA1217, CCDC22, ZNF787, RGS14, ZNF732, BRINP2, TRIM10, PCNX4, GTPBP4, NAGPA, CUX2, MTLN,
SLC8B1, GDF10, DNAJC22, MIDN, TENT5D, OR51D1, SMIM36, USP40, APCDD1L, MCHR1, MBOAT7, SLC7A8, CLIC6, TRPC4, CES2, CIAO2B, CCDC78, SLC38A2, THY1, ZFYVE1, PDE2A, S100A8, CD79B, TRPV4, NDRG2,
SPIN3, TMCC1, ZXDB, SLITRK1, OMP, TCP11, CLU, CYB5R4, CHKB, NKX3-2, ATOX1, EFNB3, ZNF205, GCNT1, ACTA2, EXOC3L1, ZMYND10, STON2, SH3BP2, SLC26A1, PRKCG, CEP152, KEL, HBZ, MUC1,
KCNK9, BCL9L, RANBP1, MTNAP1, MEX3C, LTK, NUTM2B, NUTM2A, MEOX1, TVP23A, OR2I1, STK38L, RUVBL2, CYTH4, PKLR, SLC25A45, PPP1R9B, ZNF292, SLC6A5, DUSP28, ELL2, CCDC167, RNF24, BLOC1S5, DKKL1,
ADGRD2, DUSP13B, MUTYH, KRTAP10-11, UBL4B, GABPA, ADGRG5, TNFRSF21, TSHZ3, ATP2B4, CNOT7, CXCL16, VGLL2, NDUFB9, ABCA7, SMAD1, TBX19, OGFR, GRB2, AHSG, PLEKHA6, PCNX2, SHANK3, HAPLN3, NKAIN3,
ANKUB1, SPEM3, TTF2, H2AB2, CDH11, SOHLH1, TGFBI, MAPK8IP2, CENPN, SMARCA4, RBM4B, DNASE1L1, GNPDA2, FAM219B, WBP2NL, GPKOW, GEMIN6, SRSF7, SLC5A5, RBM12B, ITGB7, COL8A1, FTMT, HJURP, ANO1,
PRSS2, PIPOX, SRPRA, CD58, QNG1, MT1G, NRBF2, MICALL1, ABCG5, COX5B, XRRA1, SPCS2, RASSF3, ZNF443, EVPL, TTLL3, PSMC3, TUBB3, BLTP2, KIF5B, SPEF1, SLC27A5, SBF2, COL1A2, LENG8,
SIX5, NKX2-4, GSTT2B, UQCR10, LDLRAD1, SELPLG, TTC9B, GK5, FAM209B, STK10, NFE2L1, TRIT1, YIF1B, MYH11, ADAM19, CHST5, SLX1A, SLX1B, RNFT1-DT, ZNF639, XKR4, RAB40B, HTR1A, CYP1A1, MTFP1,
YBX3, ICAM4, MYC, CIDEA, EPHB3, CDKL3, SLC6A2, OR1J4, TMEM102, LYSMD1, GJA8, FAM184A, C2CD3, OR4F3, ASB10, SLC25A53, BAZ1B, EXOC6B, APOL3, TRIM36, RC3H1, MIOS, BTN2A1, DDX19B, AARS1,
DNAAF4, MYO9A, STMN2, TMEM81, PIK3CG, RHOBTB1, MAP4K5, PPP1R26, MRPS23, IQCB1, ETF1, ZNF829, ZNF568, SACK1E, WBP1, CNTLN, RBFOX1, CHAC2, SHISAL2A, POLR3GL, ANKRD34A, OLIG2, CYP2W1, THBS3, CEP19,
IL32, LYAR, ZBTB49, TNPO2, TMEM26, IFT172, CPNE8, OBSCN, KRT31, ZNF827, ZNF197, IFI27L2, STIMATE, STIMATE-MUSTN1, LIPN, C1QTNF6, B3GALT1, APOL5, EPN3, VAMP8, TFF2, SENP1, LEPROT, COL6A3, ZNF527,
SPINK2, JRK, EPN1, GOLGA6D, GOLGA6B, ABCB5, NECTIN4, CABLES2, PRICKLE2, HUWE1, KIRREL2, HDAC10, HMGCS2, NPBWR1, CCER2, AMER1, NCKAP5, HIBCH, FNDC4, CBX4, CETN2, NSDHL, EPB42, CACHD1, FUBP3,
MORC4, FNDC9, PNRC1, SGCE, NPY5R, TMEM243, CHD1, MBOAT2, OGDHL, NOTCH3, GRIN2A, MUL1, DENND4B, SNAI3, CDV3, PDCD4, KRCC1, CIROP, ASPNAT, APOM, BAG6, FGF8, LZTS1, ERICH1, TTBK2,
GLIPR2, SNX33, LRRC3C, ABCA5, RAB33A, ALKBH7, SLC25A51, NKG7, PCDH1, PVR, RASGRF1, DRC3, FBF1, GPR179, FHAD1, EFEMP2, ATP6V0A4, ARPC5L, RPL35, FBXO46, FXR2, LRRC42, SPI1, LYN, MAGEA6,
CPNE2, EHD4, PITPNM1, RENBP, POGZ, MUC12, UTF1, ADRB3, ATP1A3, CCNE2, WFIKKN1, ZNF385A, VARS1, HAMP, SYNPO, ZNF845, POLE3, CSAG3, SULT2B1, SCD5, KRT18, PPM1F, SRD5A2, SETSIP, ZGPAT,
SPA17, SLC24A3, MSL2, SLC15A3, FAM184B, KDM8, GADD45G, GPRC5B, DGAT1, KIN, ATP5F1C, MSANTD5, PDE6A, CSTF1, BUB1B-PAK6, HPN, CD8B2, PPARG, NUDT4B, RUMY3, RALA, ALOX5, LILRA2, EIF4E, RP1L1,
GRIK3, ENAH, OR11G2, FNBP4, SP7, KDELR2, GUCY1A2, ANP32E, ECEL1, C1QTNF5, BCL6B, CCM2, PTPRCAP, CCDC106, NACC2, EFHD2, ERAS, BAIAP2, FAM78A, ZBTB12, CCDC85A, MYOZ3, IRF6, HLA-DRB5, KIF18A,
METTL15, FLT3LG, KLHL5, IP6K3, MSRB1, GRIK4, PLEKHA7, LINGO3, PYCARD, ZNF136, BAK1, EFNA4, EFNA4-EFNA3, ARFGEF2, POLR2D, SLC35A2, KDM5C, GGNBP2, ZNF584, PILRA, FBXO44, SEMA3G, EDIL3, COMMD7, SYNM,
ARHGEF2, ZNF506, NRK, WIZ, TRIM11, GPR35, PNPO, HGH1, XPO6, POLK, PRR35, PHYHIP, NHERF1, RXRG, ARFGEF3, XAB2, KLF5, SPACA6, ZBTB34, NOTCH2NLB, POU2F2, BLOC1S2, SCARA3, FUT1, FGF21,
TRABD, PDZRN4, CD320, RASGRP4, MEX3B, BPNT1, MMP24, EPPIN-WFDC6, MCRIP1, NR3C1, FANCI, ETV2, SRGAP2C, VSIG10L, KCNH7, KCNC3, CD68, MOB2, OVOL3, CMTM6, PAQR6, TMEM42, SPG11, HOXB2, GFRA4,
SLC16A13, SNX14, KDM1B, TPMT, TNFSF13, TMEM59L, UBAC2, HMG20B, SLC25A37, FRRS1L, PRSS57, FCMR, SYNCRIP, HSPA1A, MEP1B, AADACL4, GPS2, KRT17, MS4A1, PATL1, TAF11L11, TNS1, PIH1D1, ATP6V1C2, AGPAT2,
ZNF709, ZNF672, HOXD11, FGF22, MAP3K9, PPIP5K1, CLMN, ULK1, BGN, NBPF20, BRD1, IL22, CASP2, TRARG1, APCDD1, TIMM50, BACC1, MRPL14, PROK1, CLCF1, LRRC52, MRPL38, CPLANE2, ARL17B, HSPA13,
ASB7, TMEM63B, ZNF154, PTGS1, CDKN2B, TBC1D19, ANKS1A, TAF11, NKIRAS1, RAB3IL1, VEZT, ETFA, HLA-DRB1, PRDX5, BOD1L2, MLH1, EPM2AIP1, ALG10B, AMN, BRAF, OR2L3, ACTR1A, ZNF780B, FNDC3B, TINF2

Link: https://ncbi.nlm.nih.gov/gene/7593
